GO0001776 leukocyte homeostasis
Rattus norvegicus, miEAA, miRWalk GO mature

microRNAs (5):
rno-miR-1-3p, rno-miR-221-3p, rno-miR-222-3p, rno-miR-16-5p, rno-miR-15b-5p
